left lung rudiment lobar bronchus mesenchyme
Mus musculus, Alliance of Genome Resources curated wild-type expression

Identifier: EMAPA:17389
Parent terms: is a left lung rudiment mesenchyme; is a lobar bronchus mesenchyme; part of left lung rudiment lobar bronchus
Aspect: anatomical structure

Genes expressed here (2):
- Foxf1 (forkhead box F1): (TS19, RNA in situ) PMID:11493558
- Fgf10 (fibroblast growth factor 10): (TS19, RNA in situ) PMID:10330503; (TS19, RNA in situ) PMID:9428423
